# growth cone

Organism: Homo sapiens
Source: Harmonizome dataset COMPARTMENTS Curated Protein Localization Evidence Scores
Set type: cellular component
Association: protein-cellular component associations by integrating evidence from manual literature curation
Measurement: association by literature curation

The migrating motile tip of a growing nerve cell axon or dendrite. (Gene Ontology, GO_0030426)

Genes (110):
BASP1, SNAP25, SNCA, CIB1, MAPT, APBB1, TIAM2, KPTN, LRRTM1, OTX2, USP9X, SIGMAR1, STMN2, RAC3, MYO5A, ZFYVE27, LAMP5, ERC2, IGHMBP2, TWF2, ALS2, FGF13, DPYSL3, DSCAM, THY1,
ANG, DTNBP1, CDK5R1, NRSN1, TOR1A, CDK5, GPM6A, ADGRL1, DOCK7, TENM2, IQGAP1, CXADR, ZPR1, APBB2, FKBP4, PTPRO, FRMD7, COA8, CDKL5, TRPV4, PSEN1, RUFY3, RASGRF1, COBL, PTK2B,
DVL1, PSEN2, NRXN1, STX3, SHANK2, TMOD2, CRP, PCDH9, KATNA1, PPP1R9A, TNK2, ARHGAP4, NTRK2, MYH10, KATNB1, DICER1, ORAI2, LMTK1, MYH14, TRPV2, PAK1, TSHZ3, CXCR4, PARD3, SNCB,
CHRNA7, STIM1, DCTN2, NECTIN1, EPHA4, ITGA3, NRP1, DCC, ADCY10, BOC, FKBP15, CALM1, CALM3, CALM2, MAP3K12, PREX1, APC, DPYSL2, EXOC4, EXOC7, TSC2, NEFL, SNX18, TSC1, INPP5J,
MAPK8IP1, GSK3B, CTNND1, PAFAH1B1, SHTN1, DLG3, TIMP2, AMFR, CHRFAM7A, PTCH1
